GO term: sex chromosome
Species: Gallus gallus
Database: Gene Ontology annotations
Description: A chromosome involved in sex determination.
Identifier: GO:0000803
Parent terms: is a chromosome
Child terms with annotated genes: sex chromatin (3); inactive sex chromosome (1)
Aspect: cellular component
Evidence codes: IEA electronic annotation

Genes annotated directly (1):
- SMC6 (structural maintenance of chromosomes 6): located in, IEA

Further genes annotated to more specific terms (4):
EED HNRNPU PHC1 SUZ12
